# tricarboxylic acid metabolic process

Organism: Canis lupus familiaris
Source: Gene Ontology annotations
Aspect: biological process
Evidence codes: IEA electronic annotation

The chemical reactions and pathways involving dicarboxylic acids, any organic acid containing three carboxyl (COOH) groups or anions (COO-).

Genes annotated directly (3):
- ACO1 (aconitase 1): involved in, IEA
- PCK1 (phosphoenolpyruvate carboxykinase 1): involved in, IEA
- SIRT4 (sirtuin 4): involved in, IEA

Further genes annotated to more specific terms (9):
- IDH3G (isocitrate dehydrogenase (NAD(+)) 3 non-catalytic subunit gamma)
- CS (citrate synthase)
- IDH3A (isocitrate dehydrogenase (NAD(+)) 3 catalytic subunit alpha)
- ACLY (ATP citrate lyase)
- A0A8I3PM89
- IDH2 (isocitrate dehydrogenase (NADP(+)) 2)
- IDH1 (isocitrate dehydrogenase (NADP(+)) 1)
- IDH3B (isocitrate dehydrogenase (NAD(+)) 3 non-catalytic subunit beta)
- A0A8I3PJX4

Identifier: GO:0072350
Synonyms: tricarboxylic acid metabolism
Parent terms: is a carboxylic acid metabolic process
Child terms with annotated genes: citrate metabolic process (3); isocitrate metabolic process (7)
